# developmental and epileptic encephalopathy 60

Organism: Xenopus tropicalis
Source: Alliance of Genome Resources disease annotations
Evidence codes: IEA electronic annotation

A developmental and epileptic encephalopathy characterized by onset of infantile spasms, seizures, or myoclonus in the first months of life, hypsarrhythmia on EEG, and severe global developmental delay that has material basis in homozygous or compound heterozygous mutation in the CNPY3 gene on chromosome 6p.

Associated genes (1):
- cnpy3 (canopy FGF signaling regulator 3): implicated via orthology, IEA based on CNPY3 (Hsa)

Identifier: DOID:0080432
Synonyms: DEE60; early infantile epileptic encephalopathy 60; EIEE60
Parent terms: is a early infantile epileptic encephalopathy; is a autosomal recessive disease; is a developmental and epileptic encephalopathy
